# Congenital Muscular Dystrophy due to Partial LAMA2 Deficiency

Organism: Rattus norvegicus
Source: Rat Genome Database disease ontology annotations
Evidence codes: ISO sequence orthology

Genes annotated directly (1):
- Lama2 (laminin subunit alpha 2): ISO from ClinVar PMID:10852549

Identifier: DOID:9007352
Parent terms: is a congenital merosin-deficient muscular dystrophy 1A
